Christ-Siemens-Touraine syndrome
Homo sapiens, Enrichr library DisGeNET

Set type: genes associated with a disease
Resource: https://www.disgenet.org

Genes (29):
CD38, CDC42, EDA, EDA2R, EDAR, EDARADD, EFNB1, EGFR, FAS, FN1, GJB6, HAND2, IKBKG, KRT19, LEF1, LTB, MADCAM1, NR4A3, PGK1, PGK1P1, PKP1, PTGS2, RAC1, TAB2, TNF,
TNFRSF13B, TNFRSF1A, TRAF6, WNT10A
